microRNA set: ISOC1
Species: Homo sapiens
Database: miEAA, NPInter mature

microRNAs (29):
hsa-miR-548i, hsa-miR-1263, hsa-miR-600, hsa-miR-200a-3p, hsa-miR-144-3p, hsa-miR-550a-3p, hsa-miR-200b-3p, hsa-miR-548u, hsa-miR-548j-5p, hsa-miR-23b-3p, hsa-miR-559, hsa-miR-150-3p, hsa-miR-452-3p, hsa-miR-548c-3p, hsa-miR-652-3p, hsa-miR-3143, hsa-miR-101-3p, hsa-miR-548w, hsa-miR-139-3p, hsa-miR-548h-5p, hsa-miR-598-3p, hsa-miR-548a-5p, hsa-miR-543, hsa-miR-548b-3p, hsa-miR-582-3p,
hsa-miR-23a-3p, hsa-miR-302c-3p, hsa-miR-130a-3p, hsa-miR-548d-3p
